cytoskeletal regulatory protein binding
Saccharomyces cerevisiae S288C, Gene Ontology annotations

Binding to a protein involved in modulating the reorganization of the cytoskeleton.

Identifier: GO:0005519
Parent terms: is a cytoskeletal protein binding
Aspect: molecular function
Evidence codes: IDA direct assay; IEA electronic annotation; IPI physical interaction

Genes annotated directly (1):
- BUD6 (formin-mediated actin nucleation enhancer): enables, IPI with BNI1 (has input BNI1) PMID:15923184; IDA PMID:9082982; IEA
